MSpaaaa
Caenorhabditis elegans, WormBase anatomy annotations

embryonic cell

Identifier: WBbt:0006145
Parent terms: is a embryonic cell

Genes expressed here (5):
- egl-18 (Putative transcription factor egl-18): WBPaper00004833
- elt-6 (Transcription factor elt-6): WBPaper00004833
- hlh-2 (Helix-loop-helix protein hlh-2): WBPaper00002826
- med-1 (GATA-type domain-containing protein): WBPaper00004636
- pha-4 (Defective pharyngeal development protein 4): WBPaper00031983

Genes expressed here: WBPaper00040986 (22):
C25D7.10, egl-27, die-1, R144.3, zip-8, lin-26, ceh-27, dpl-1, fkh-4, pes-1, sma-9, sup-37, eef-1A.1, ceh-41, sdz-38, nhr-2, saeg-2, swsn-7, sdz-28, nfyb-1, dhhc-10, ceh-21
